adult chitin-based cuticle pattern formation
Drosophila melanogaster, Gene Ontology annotations

The process that gives rise to the patterns of cell differentiation that will arise in the chitin-based adult cuticle. An example of this process is adult chitin-based cuticle pattern formation in Drosophila melanogaster.

Identifier: GO:0035018
Parent terms: is a cuticle pattern formation; part of adult chitin-based cuticle development
Aspect: biological process
Evidence codes: IMP mutant phenotype

Genes annotated directly (1):
- fred (friend of echinoid): involved in, IMP PMID:12679104
